regulation of somitogenesis
Gallus gallus, Gene Ontology annotations

Any process that modulates the frequency, rate or extent of somitogenesis.

Identifier: GO:0014807
Parent terms: is a regulation of anatomical structure morphogenesis; is a regulation of multicellular organismal process
Regulates: regulates somitogenesis
Aspect: biological process
Evidence codes: IEA electronic annotation

Genes annotated directly (3):
- CDX2 (caudal type homeobox 2): involved in, IEA
- DLL1 (delta like canonical Notch ligand 1): involved in, IEA
- LFNG (LFNG O-fucosylpeptide 3-beta-N-acetylglucosaminyltransferase): involved in, IEA
